# Spleen-plasma cell

Organism: Homo sapiens
Source: Harmonizome dataset Tabula Sapiens Gene-Cell Associations
Set type: cell type
Association: gene-cell type associations by differential expression of gene across cell types
Measurement: gene expression by RNA-seq

plasma cell from spleen associated with CL_0000786 (Tabula Sapiens)

Genes (100):
- CEP128 (centrosomal protein 128)
- SLAMF7 (SLAM family member 7)
- CHST2 (carbohydrate sulfotransferase 2)
- FKBP11 (FKBP prolyl isomerase 11)
- SPAG4 (sperm associated antigen 4)
- ZNF215 (zinc finger protein 215)
- KNTC1 (kinetochore associated 1)
- CD38 (CD38 molecule)
- MZB1 (marginal zone B and B1 cell specific protein)
- ABCB9 (ATP binding cassette subfamily B member 9)
- PIM2 (Pim-2 proto-oncogene, serine/threonine kinase)
- TAS1R3 (taste 1 receptor member 3)
- DERL3 (derlin 3)
- BCL2L11 (BCL2 like 11)
- NUGGC (nuclear GTPase, germinal center associated)
- SHCBP1 (SHC binding and spindle associated 1)
- TXNDC11 (thioredoxin domain containing 11)
- MEI1 (meiotic double-stranded break formation protein 1)
- OR2AG2 (olfactory receptor family 2 subfamily AG member 2)
- RHBDD1 (rhomboid domain containing 1)
- FBXW7 (F-box and WD repeat domain containing 7)
- CPNE5 (copine 5)
- BUB1 (BUB1 mitotic checkpoint serine/threonine kinase)
- HSP90B1 (heat shock protein 90 beta family member 1)
- SEC11C (SEC11 homolog C, signal peptidase complex subunit)
- OR10A2 (olfactory receptor family 10 subfamily A member 2)
- TOR3A (torsin family 3 member A)
- RAB30 (RAB30, member RAS oncogene family)
- NXPE3 (neurexophilin and PC-esterase domain family member 3)
- OR6A2 (olfactory receptor family 6 subfamily A member 2)
- PRDM1 (PR/SET domain 1)
- HERPUD1 (homocysteine inducible ER protein with ubiquitin like domain 1)
- ESCO2 (establishment of sister chromatid cohesion N-acetyltransferase 2)
- STARD5 (StAR related lipid transfer domain containing 5)
- TNFRSF17 (TNF receptor superfamily member 17)
- SSR4 (signal sequence receptor subunit 4)
- GLCCI1 (glucocorticoid induced 1)
- CRELD2 (CRELD disulfide isomerase 2)
- EML6 (EMAP like 6)
- CLSPN (claspin)
- OR2AG1 (olfactory receptor family 2 subfamily AG member 1)
- CASP10 (caspase 10)
- SDF2L1 (stromal cell derived factor 2 like 1)
- DNAAF1 (dynein axonemal assembly factor 1)
- CLPTM1L (CLPTM1 like)
- PRDX4 (peroxiredoxin 4)
- CDCA5 (cell division cycle associated 5)
- IFNAR2 (interferon alpha and beta receptor subunit 2)
- RRM2 (ribonucleotide reductase regulatory subunit M2)
- NCAPG (non-SMC condensin I complex subunit G)
- MYBL2 (MYB proto-oncogene like 2)
- UBE2J1 (ubiquitin conjugating enzyme E2 J1)
- SLC17A9 (solute carrier family 17 member 9)
- XRCC2 (X-ray repair cross complementing 2)
- HMMR (hyaluronan mediated motility receptor)
- EHMT1 (euchromatic histone lysine methyltransferase 1)
- ERLEC1 (endoplasmic reticulum lectin 1)
- FCRL5 (Fc receptor like 5)
- JSRP1 (junctional sarcoplasmic reticulum protein 1)
- PDIA4 (protein disulfide isomerase family A member 4)
- SPCS3 (signal peptidase complex subunit 3)
- EXO1 (exonuclease 1)
- CRYBA4 (crystallin beta A4)
- MKI67 (marker of proliferation Ki-67)
- CDC6 (cell division cycle 6)
- BIRC5 (baculoviral IAP repeat containing 5)
- EIF2AK3 (eukaryotic translation initiation factor 2 alpha kinase 3)
- CCDC144A (coiled-coil domain containing 144A)
- LAX1 (lymphocyte transmembrane adaptor 1)
- NUF2 (NUF2 component of NDC80 kinetochore complex)
- IRF4 (interferon regulatory factor 4)
- PLK1 (polo like kinase 1)
- KIF11 (kinesin family member 11)
- CCNE2 (cyclin E2)
- OTUD1 (OTU deubiquitinase 1)
- GTSE1 (G2 and S-phase expressed 1)
- JCHAIN (joining chain of multimeric IgA and IgM)
- ASPM (assembly factor for spindle microtubules)
- CHAC2 (ChaC glutathione specific gamma-glutamylcyclotransferase 2)
- ST6GAL1 (ST6 beta-galactoside alpha-2,6-sialyltransferase 1)
- PRDM15 (PR/SET domain 15)
- ISG20 (interferon stimulated exonuclease gene 20)
- PNOC (prepronociceptin)
- SKA1 (spindle and kinetochore associated complex subunit 1)
- QPCTL (glutaminyl-peptide cyclotransferase like)
- XCR1 (X-C motif chemokine receptor 1)
- BUB1B (BUB1 mitotic checkpoint serine/threonine kinase B)
- ITM2C (integral membrane protein 2C)
- IL5RA (interleukin 5 receptor subunit alpha)
- MYDGF (myeloid derived growth factor)
- E2F2 (E2F transcription factor 2)
- SPATS2 (spermatogenesis associated serine rich 2)
- PIF1 (PIF1 5'-to-3' DNA helicase)
- POU2AF1 (POU class 2 homeobox associating factor 1)
- HPDL (4-hydroxyphenylpyruvate dioxygenase like)
- HSH2D (hematopoietic SH2 domain containing)
- TRAM2 (translocation associated membrane protein 2)
- BRCA2 (BRCA2 DNA repair associated)
- WDR64 (WD repeat domain 64)
- MCM10 (minichromosome maintenance 10 replication initiation factor)
